# dermoid cyst of ovary

Organism: Drosophila melanogaster
Source: Alliance of Genome Resources disease annotations
Evidence codes: IEA electronic annotation

A dermoid cyst that is located in the ovary.

Associated genes (2):
- Smox (Smad on X): implicated via orthology, IEA based on SMAD2 (Hsa)
- foxo (forkhead box, sub-group O): implicated via orthology, IEA based on Foxo3 (Mmu)

Identifier: DOID:5117
Synonyms: dermoid cyst; ovarian dermoid cyst; ovarian teratoma
Parent terms: is a ovarian benign neoplasm; is a dermoid cyst
